GO0032673 regulation of interleukin 4 production
Homo sapiens, miEAA, miRWalk GO mature

microRNAs (1):
- hsa-miR-335-5p
